Organism: Macaca mulatta
Source: Gene Ontology annotations
Aspect: molecular function
Evidence codes: IBA biological aspect of ancestor; IEA electronic annotation; ISS sequence or structural similarity

Genes annotated directly (5):
- ENPEP (glutamyl aminopeptidase): enables, IBA; IEA; ISS
- METAP1 (methionyl aminopeptidase 1): enables, IBA; IEA
- METAP1D (methionyl aminopeptidase type 1D, mitochondrial): enables, IEA; IBA
- RNPEP (arginyl aminopeptidase): enables, IBA; IEA
- RNPEPL1 (arginyl aminopeptidase like 1): enables, IBA; IEA

Genes annotated directly: enables, IEA (10):
XPNPEP3, XPNPEP1, LTA4H, MMP14, METAP2, AOPEP, XPNPEP2, PEPD, LAP3, MMP16

Genes annotated directly: enables, IBA (8):
TRHDE, ANPEP, LVRN, ERAP1, ERAP2, LNPEP, NPEPPS, DNPEP

GO term: metalloaminopeptidase activity
Catalysis of the hydrolysis of a single N-terminal amino acid residue from a polypeptide chain by a mechanism in which water acts as a nucleophile, one or two metal ions hold the water molecule in place, and charged amino acid side chains are ligands for the metal ions.
Identifier: GO:0070006
Parent terms: is a aminopeptidase activity; is a metalloexopeptidase activity
